Organism: Homo sapiens
Source: GeneSigDB
Tissue: Head and Neck Cancer
Study organism: Human
Platform: Custom Oligo Array
Source paper: PMID 15640797, Table11

Genes (16):
- PLAU (plasminogen activator, urokinase)
- PPL (periplakin)
- SPOCK1 (SPARC (osteonectin), cwcv and kazal like domains proteoglycan 1)
- ECM1 (extracellular matrix protein 1)
- EPPK1 (epiplakin 1)
- SERPINE1 (serpin family E member 1)
- COL5A1 (collagen type V alpha 1 chain)
- NCOR2 (nuclear receptor corepressor 2)
- HOPX (HOP homeobox)
- RAD17 (RAD17 checkpoint clamp loader component)
- COL5A3 (collagen type V alpha 3 chain)
- S100A7 (S100 calcium binding protein A7)
- TGM3 (transglutaminase 3)
- DSG3 (desmoglein 3)
- CD40 (CD40 molecule)
- IVL (involucrin)

Signature: HeadandNeck_Roepman05_16genes
Table 1. Selection of predictor genes previously found to be involved with metastasis
